positive regulation of protein neddylation
Aspergillus nidulans FGSC A4, Gene Ontology annotations

Any process that activates or increases the frequency, rate or extent of protein neddylation.

Identifier: GO:2000436
Synonyms: positive regulation of RUB1-protein conjugation
Parent terms: is a positive regulation of protein modification by small protein conjugation or removal; is a regulation of protein neddylation
Regulates: positively regulates protein neddylation
Aspect: biological process
Evidence codes: IBA biological aspect of ancestor

Genes annotated directly (1):
- dcn1: involved in, IBA
